Gene list: Dwarfism, Pituitary
Species: Homo sapiens
Database: Harmonizome dataset HuGE Navigator Gene-Phenotype Associations
Set type: phenotype
Association: gene-phenotype associations by automated GWAS curation
Measurement: genetic association by text-mining

Genes (12):
APOE, APOB, VDR, COL1A1, STAT5A, GH1, PPARG, GHRHR, GHSR, GHR, CETP, STAT5B
